microRNA set: camera-type eye photoreceptor cell differentiation (GO:0060219)
Species: Homo sapiens
Database: miEAA, GO Annotations indirect mature

microRNAs (60):
- hsa-miR-6885-5p
- hsa-miR-4753-5p
- hsa-miR-629-3p
- hsa-miR-147a
- hsa-miR-6867-5p
- hsa-miR-297
- hsa-miR-4472
- hsa-miR-6788-5p
- hsa-miR-644a
- hsa-miR-6878-5p
- hsa-miR-193b-5p
- hsa-miR-188-3p
- hsa-miR-6867-3p
- hsa-miR-8085
- hsa-miR-30c-1-3p
- hsa-miR-128-3p
- hsa-miR-6759-5p
- hsa-miR-6731-5p
- hsa-miR-4713-5p
- hsa-miR-30c-2-3p
- hsa-miR-4422
- hsa-miR-513c-5p
- hsa-miR-7109-5p
- hsa-miR-1179
- hsa-miR-3156-5p
- hsa-miR-130b-5p
- hsa-miR-6729-3p
- hsa-miR-567
- hsa-miR-514b-5p
- hsa-miR-3151-5p
- hsa-miR-6742-5p
- hsa-miR-548e-5p
- hsa-miR-4322
- hsa-miR-491-5p
- hsa-miR-4480
- hsa-miR-4452
- hsa-miR-511-3p
- hsa-miR-200b-5p
- hsa-miR-3162-3p
- hsa-miR-4447
- hsa-miR-576-3p
- hsa-miR-6796-5p
- hsa-miR-4265
- hsa-miR-4296
- hsa-miR-3922-5p
- hsa-miR-183-3p
- hsa-miR-6795-5p
- hsa-miR-574-5p
- hsa-miR-4753-3p
- hsa-miR-6871-5p
- hsa-miR-7110-3p
- hsa-miR-6873-3p
- hsa-miR-328-5p
- hsa-miR-142-3p
- hsa-miR-3911
- hsa-miR-487b-5p
- hsa-miR-6887-5p
- hsa-miR-3681-3p
- hsa-miR-216a-3p
- hsa-miR-6817-3p
